Organism: Caenorhabditis elegans
Source: WormEnrichr library KEGG 2019
Set type: genes taking part in a curated pathway

Genes (13):
bec-1, bir-1, bir-2, ced-3, ced-4, ced-9, cyc-2.1, cyc-2.2, egl-1, jnk-1, kgb-1, kgb-2, ubc-17

Gene set: Apoptosis
